PMC5550478-41598 2017 8185 MOESM4 ESM.xls-Down-regulated-Genes
Homo sapiens, Enrichr library Rummagene signatures

Study: PMC5550478
Set type: gene sets mined from supplementary tables of open-access papers
Resource: https://rummagene.com/

Labelled down (11):
- SORCS3 (sortilin related VPS10 domain containing receptor 3)
- CYP1A1 (cytochrome P450 family 1 subfamily A member 1)
- KRT33A (keratin 33A)
- RBM33 (RNA binding motif protein 33)
- CPNE9 (copine family member 9)
- CCDC178 (coiled-coil domain containing 178)
- OR2Y1 (olfactory receptor family 2 subfamily Y member 1)
- OAS1 (2'-5'-oligoadenylate synthetase 1)
- WDFY3 (WD repeat and FYVE domain containing 3)
- JADE2 (jade family PHD finger 2)
- CPA1 (carboxypeptidase A1)
